Set: Shigellosis
Species: Homo sapiens
Database: Enrichr library Rare Diseases GeneRIF Gene Lists
Set type: genes associated with a disease
Resource: https://www.ncbi.nlm.nih.gov/gene/about-generif

Genes (40):
NFKB1, UBA2, CD44, MTOR, GJA1, MUC2, SUMO2, TRAPPC13, PIK3C2A, SPTAN1, OSBP, DNM1L, U2AF1, CASP4, GJB1, QTRT1, TRAF2, VCL, NOD1, IQGAP1, TFF3, MAPK1, SQSTM1, IRAK4, LTF,
CTTN, IL1B, GADD45A, MAPK3, GJB2, CALCOCO2, AKT1, EGFR, CDC42, MUC5AC, CXCL8, CRK, GBP1, TLR2, RELA
